Organism: Mus musculus
Source: Gene Ontology annotations
Aspect: cellular component
Evidence codes: IDA direct assay; ISA sequence alignment

Genes annotated directly (1):
- Mlh1 (mutL homolog 1): located in, IDA PMID:27760146

Shown not to apply (1):
- Nat8 (N-acetyltransferase 8 (GCN5-related)): located in, ISA PMID:11397015

GO term: late recombination nodule
An electron dense structure that is associated with meiotic chromosomes in pachytene during meiosis I.
Identifier: GO:0005715
Parent terms: is a recombination nodule
